Transcription factor: SNAI2 (snail family transcriptional repressor 2)
Species: Homo sapiens
Database: ChEA3 tissue library, upper GI
Content: genes co-expressed with the factor in samples of this tissue

Co-expressed genes (300):
NR2F1, MFAP4, CDH11, TMEM119, RPL24, RPS23, MDK, TCF21, MAPK7, UBE2E3, RPS27A, PTN, RPL30, RP1-199J3.5, TBCA, ATP5MG, MAP7D3, LRRC17, CTB-47B8.1, EPOR, RPS29, RPS13, PHB1P4, CH17-53B9.2, RPL7P44,
RPL27A, RPS27, WDR41, RPS16, EEF1E1-BLOC1S5, COL9A1, CYTL1, NUTF2P6, RPS3A, AC093698.1, PCDH18, RPS25, RPL13AP25, CACHD1, RPS15A, RPL34, LTBP4, DDX53, EMP3, HUS1B, RPL11, RPLP1, OCEL1, SLITRK6, FOXF1,
MAGED2, CBX1, TSHZ3, RPL10A, ZEB2, TMEM176B, CPXM1, BDH2, COL14A1, RPS20, NKAIN4, RP11-511H9.3, TVP23A, TFPI2, PPIC, RPL19, PTCH1, RPS12, MFF, CTD-2576F9.1, RP4-581O6.1, P3H4, COL13A1, RP11-106M7.4, FAM229B,
NLGN1, AC136616.1, NELL1, MTND2P8, EMILIN1, SPART, CCDC68, PCDH7, RPL3P7, FRG1, SSR2, IGF1, HNRNPA1, TWIST2, EFEMP2, MCMDC2, ZNF728, TXNDC15, RPL18, RPL22, RPL6, RPL17P41, HNRNPA1L3, NR2F2, NUP42,
RP5-890O15.3, FKBP14, RPL35A, BEX3, RPL37A, ZNF467, AC009362.2, PRPH2, RP11-462B18.1, BARX1, HOXA6, LRRC37BP1, COMMD6, ZNHIT6, OST4, RP1-272E8.1, CNTN5, CENATAC, AGBL5, TAFA1, MTA3, IGDCC4, AC093106.4, RPL15, RPL9P8,
GPC3, RP11-114H7.1, AC005176.2, HNRNPDL, DZIP1, COL5A1, UQCRH, RPL7, AC010646.3, NPM1, RPL15P2, ISL1, TACR1, RP11-597G23.1, HACD1, RPL21P11, RP11-92K2.2, TBC1D3I, ANAPC10P1, RP11-592N21.1, RPL13A, ADAM28, HSPA12A, S1PR2, PEG10,
OVOS2P, SIVA1, CCDC77, CHRNB1, AMZ2P1, POLR1F, PEX2, RSPO2, GOLGA8T, NAP1L1, FST, TMSB4XP2, FBXO17, UBL5, RPS3AP26, APBA2, LRRC28, DNAJC15, FMO4, PCOLCE, NACA4P, HMGN1, UBA52, RPS4X, GUCA1A,
RPS19, MCEE, FBXL7, RPL31, NUDT17, NLGN4X, LUM, MTATP8P2, RPL13AP3, RPL39, BANF1, CLMP, ZNG1F, BMP4, RPLP2, CDADC1, HOXA5, RPS7, COL21A1, HOXB8, ZNF555, IFI16, RP11-476B13.2, GPC6, SEPTIN7,
RPL12P38, MSC, NRDE2, RPL26, MPLKIP, DLL1, QPRT, C1DP1, RPL27, FAU, TCEAL8, ANKLE1, GPR63, ROBO2, LRRC37B, CSAD, RPL34P31, RTL8C, CABP1, ABI3BP, SHISA3, ELN, UBE2J2, ARSK, DACH2,
ZFHX4, FBXO8, RPS28, PMP22, CTD-2073O6.1, EIF3E, ZNF711, TRMT61A, YAE1, SMC3, TCF7L1, TMSB15A, F10, SERPINE2, GLMN, RNF7, LSM5, RPS24, ATP5F1EP2, FAM197Y9, TLR10, RPL3P4, CTD-2287O16.1, EIF5AP2, BOD1,
SEC61B, ZNF575, STRA6, GALT, HOXB7, RPL10, LAYN, KIAA0825, TMEM263, SGCE, TMEM98, LSM3, SPATS2, RP11-264F23.1, NDUFAF4, AC027612.6, TNC, ZC3H13, CLEC11A, RPSAP52, C5orf24, DOCK8-AS1, RAB38, GPX8, AKR1B1,
PRDM6, RPS9, ULK4P1, SEPTIN11, CYGB, KAZALD1, ROBO1, POU6F1, RP11-408P14.1, RPL32, SLC5A2, FOXP3, FOXD4L5, CACNG8, MUTYH, HIC1, GPR3, CD248, ATG4C, RAB24, SRSF7, SCML2, NAALAD2, HOXB5, UNC5C
